PMC7680862 F1
Homo sapiens, Enrichr library PFOCR Pathways 2023

Study: PMC7680862
Set type: genes read from a pathway figure of a published paper
Resource: https://pfocr.wikipathways.org/

Genes (12):
- GPR75 (G protein-coupled receptor 75)
- MTOR (mechanistic target of rapamycin kinase)
- MFF (mitochondrial fission factor)
- PML (PML nuclear body scaffold)
- C2 (complement C2)
- VDAC1 (voltage dependent anion channel 1)
- NLRP3 (NLR family pyrin domain containing 3)
- MCU (mitochondrial calcium uniporter)
- PTEN (phosphatase and tensin homolog)
- TXNIP (thioredoxin interacting protein)
- OPA1 (OPA1 mitochondrial dynamin like GTPase)
- VAPB (VAMP associated protein B and C)
